palmitoleoyltransferase activity (GO:1990698)
Rattus norvegicus, miEAA, GO Annotations indirect mature

microRNAs (1):
rno-miR-107-3p
